GO0007250 activation of nf kappab inducing kinase activity
Homo sapiens, miEAA, miRWalk GO mature

microRNAs (34):
hsa-miR-940, hsa-miR-103a-3p, hsa-miR-155-5p, hsa-miR-146a-5p, hsa-miR-328-3p, hsa-miR-93-3p, hsa-miR-1226-3p, hsa-miR-193b-3p, hsa-miR-146b-5p, hsa-miR-26b-5p, hsa-miR-17-5p, hsa-miR-29a-3p, hsa-miR-331-3p, hsa-miR-30a-5p, hsa-miR-21-5p, hsa-miR-92a-3p, hsa-miR-129-5p, hsa-miR-24-3p, hsa-miR-34a-5p, hsa-miR-192-5p, hsa-miR-16-5p, hsa-miR-10a-5p, hsa-miR-15a-5p, hsa-miR-375-3p, hsa-miR-340-5p,
hsa-miR-215-5p, hsa-miR-330-5p, hsa-miR-423-3p, hsa-miR-744-5p, hsa-miR-93-5p, hsa-miR-132-3p, hsa-miR-1226-5p, hsa-miR-222-3p, hsa-miR-124-3p
